Organism: Mus musculus
Source: CellMarker 2.0
Tissue: Nerve
Condition: normal

Marker genes (2):
- Pax6 (paired box 6): experiment (PMID 35063128)
- Sox2 (SRY (sex determining region Y)-box 2): experiment (PMID 35063128)

Cell type: Neural progenitor cell, Nerve
Cell Ontology: CL:0011020
Papers: Multi-layered regulation of neuroectoderm differentiation by retinoic acid in a primitive streak-like context. Stem cell reports 2022 (PMID 35063128)
